# r4 part of medial pontine nuclei

Organism: Mus musculus
Source: Enrichr library Allen Brain Atlas
Set type: genes expressed above or below the brain average in a brain structure
Resource: http://www.brain-map.org/

Up-regulated or higher (301):
A1bg, Abca7, Abhd11, Accs, Acrbp, Adamdec1, Adamts2, Adi1, Adm, Adra2a, Agap3, Ahnak, Aimp2, Aldh16a1, Aldh1l2, Alkbh3, Alpk3, Ankrd33, Anln, Antxr2, Aplnr, APOBEC3B, Arl9, Arr3, B3gnt8,
Birc3, Birc5, Bpifb1, Brca2, Btn1a1, C10ORF88, C16ORF52, C19ORF47, C1galt1, C1ORF74, C20ORF195, C9ORF50, Cabp7, Cacng1, Camk2d, Casp2, Cav1, Ccdc18, Ccnb2, Ccne2, Ccs, Cd209b, Cd226, Cd46, Cd53,
Cdc42bpg, Cdc42ep5, Cdh23, Cdh7, Ceacam1, Cela1, Cenpq, Cetn3, Chad, Chrm2, Clcc1, Cldn8, Clrn3, Col18a1, Col27a1, Cox10, Cpa1, Crabp2, Crip1, Crip3, Csdc2, Ctf1, Ctsz, D2hgdh, Daam2,
Dlat, Dnajb13, Dram1, Ears2, Edaradd, Edem1, Efhd1, Efnb1, Egf, Elf4, Elmo3, Elof1, Emilin2, Emp3, Hlf, Ephb3, Esrrg, Ethe1, Etv6, Fabp3, Fars2, Fastkd5, Fbxl21, Fbxo17, Fbxo32,
Fgf15, Fgfr1, Folr2, Frg1, Frrs1, Frs3, G3bp1, G6pc1, Galnt1, Gbp4, Gfpt2, Ggct, Ggps1, Glp1r, Glrx5, Gls, Gmppa, Gpx6, Gsta3, Guca1a, Haus4, Hdx, Hes7, Hgd, Hgsnat,
Hmgcs2, Hoxb5, Hoxc4, Hsd17b2, Htr6, Hyal1, Idnk, Il12rb1, Il13ra1, Impg1, Insl5, Ints9, Iqsec3, Irf9, Irx2, Isg15, Itgb5, Itih5, Kank4, Kera, Khsrp, Klhl32, Klhl8, Klkb1, Krtcap2,
Lama1, Lars2, Ldlrap1, Lmna, LOC102723899, Lox, Mapk1ip1l, Marco, Mark4, Mcm2, Mcm3, Me2, Med27, Mfsd6, Mfsd6l, Mgarp, Mgat5, Mmp3, Mogat1, Mpp4, Mpzl2, Msh6, Mtbp, Myl12b, Myo1c,
Myom3, Neurod4, Nipsnap3a, Nlrx1, Nup210, Ocm, OR13C8, Or52d1, Osbpl6, Pacrgl, Panx2, Pars2, Parvg, Patz1, Pcbp3, Pcdhb14, Pcdhb16, Pdcd1, Pdgfd, Pdik1l, Pdlim2, Peli3, Pigf, Pglyrp2, Phldb2,
Pik3r4, Pirb, Pknox1, Pla2g4a, Plek2, Plg, Plk3, Pnpla2, Pold2, Popdc3, Prss42, Ptpn22, Rab30, Rabl2, Rangap1, Rassf2, Rfc3, Rhog, Riok1, Rnf115, Zfp36, Rnf170, Rnf41, Rnps1, Rpp21,
Rsu1, Rtn2, Rwdd2b, Ryk, Scnn1g, Sec16b, Sec24a, Sectm1b, Sema3e, Sft2d2, Sgcg, Spp1, Shcbp1, Shroom1, Sipa1l2, Slc17a2, Slc20a1, Slc25a22, Slc28a3, Slc30a10, Slc30a4, Slc36a4, Slc67a1, Slc6a12, Slc7a6os,
Slc9a3, Smg5, Smpd2, Smtnl2, Snap91, Sptlc3, St6galnac4, Stab1, Stk11ip, Sytl4, Taf13, Tanc1, TAS2R7, Tbrg4, Tcf19, Tfpi, Timm50, Tmc6, Tmcc2, Tmco4, Tmed4, Tmem125, Tmem161b, Tmem190, Tmem209,
Tmem38b, Tmprss11d, Tmub1, Tnfrsf21, Tnni3, Top3b, Traf5, Trim8, Tsfm, Ttl, Upk1b, Usp21, Usp42, Vars1, Vps37c, Wee2, Ythdf2, Ywhaz, Zbp1, Zc3h12d, Zfp263, Zfyve19, ZNF384, ZNF764, Zswim2,
Zyx

Down-regulated or lower (300):
Acap3, Adam2, Adcy2, Adgra1, Adgrl1, Ajap1, Anks1, Apex1, Ar, Arhgap27, Arhgdib, Arrb2, Arv1, Ascl2, Astn1, Atp2b4, Atp6v0b, Bcor, Bmper, Bpifc, C17ORF97, Hpca, Cadps2, Calb1, Calu,
Camk1, Cbln2, Cd69, Cdc27, Cdc6, Cdca2, Cdh13, Cdh24, Cdh4, Cgref1, Chrna3, Chst11, Cidec, Clec12b, Clic1, Clrn1, Clstn2, Clu, Cntn4, Cog7, Cpne4, Cpne7, Cth, Ctsc, Cux2,
Ddah1, Deup1, Dkk3, Dlg2, Doc2b, Dusp11, DYNLT1, E2f5, Egflam, Elovl7, Erbin, Ereg, Fam114a2, Fam151b, Fam174a, Fbxl14, Fdxacb1, Fkbp5, Fstl5, Fxyd6, Fxyd7, Gabbr1, Gabra2, Gabrg2, Gad1,
Galnt13, Galnt14, Galnt6, Gcn1, Gdpd2, Gfod2, Gigyf1, Gins2, Gipr, Gnai1, Gpatch2, Gpbp1, Gpc5, Gpm6a, Gramd4, Gria1, Gria2, Grid1, Grid2, Grpel2, Gstk1, Gtsf1l, Herc6, Hexa, Hexd,
Hhex, Hint3, Hrh3, Hsd17b4, Hsdl1, Htra4, Hyou1, Igsf9, Il1rapl1, Il6st, Il7r, Inpp5d, Insyn2a, Ip6k1, Iqce, Irag2, Itgb7, Khdrbs1, Kif20a, Kif26a, Kif3a, Klhl30, Krt1, Krt16, Lepr,
LOC100129520, LOC100132146, Lratd1, Lrfn2, Lrrc3b, Lrrc4, Lrrtm3, Ly6h, Lyg2, Lypd5, Man2b2, Map3k15, Mcat, Med9, Mefv, Mgat4c, Mid1, Mlx, Mn1, Morf4l2, Mpp7, Mrps24, Mtch1, Myct1, Nalf1,
Ncapg, Ndufb11, Necab1, Necab3, Nek6, Nhs, Nlgn1, Nog, Nol4, Nr4a3, Ntm, Nudt2, Nup160, Odad2, Ogfod1, Oprk1, Optc, Panx1, Pawr, Pcdh11x, Pcdh17, Pcdh20, Pcdha4, Pcdhgb1, Pcdhgb5,
Pcdhgb6, Pcdhgc4, Pcgf2, Pdcd5, Pef1, Phf14, Plxdc2, Plxna1, Polr1f, Postn, Ppp1r11, Prag1, Pramel13, Prrg2, Psip1, Psme2, Ptchd3, Ptov1, Ptprg, Ptprk, Pwwp3b, Qpctl, Rab39b, Rab3c, Rab9b,
Raph1, Rarg, Rasef, Rasgrf2, Rdh11, Rev3l, Rexo1, Rgs13, Rgsl1, Rhpn2, Rilpl2, Rims3, Rnft1, Rpusd3, Rwdd2a, Rxfp2, S100a13, Samd14, Satl1, Saxo6, Scube2, Sec24d, Sema4c, Sema5a, Septin8,
Serpinc1, Sfmbt2, Sfrp5, Shc2, Shisa7, Shisal1, Sim1, Slc26a9, Slc2a2, Slc35b4, Slc35d3, Slc38a5, Slitrk1, Slitrk4, Spa17, Spock3, Spop, Sra1, Srp72, Srsf7, St8sia6, Stac, Stag3, Stk32c, Tbc1d16,
Tcerg1l, Tecr, Tet1, Th, Thsd7a, Thsd7b, Timm23, Tiparp, Tjp1, Tlk2, Tm4sf1, Tmed1, Tmem11, Tmem163, Tmem167b, Tmem214, Tmem86b, Tmem91, Tnc, Tob1, Tox, Tpd52l1, Tpi1, Trerf1, Ttc22,
Ttc4, Ttll8, Tubb2b, Ube2e1, Ubtd1, Ugt1a1, Usp34, Vangl1, Vip, Vps37d, Vrk1, Vwc2, Wasf3, Zbtb37, Zbtb6, Zfp14, Zfp664, Zfp804a, Zic3, Zkscan5, Zmat1, Zmym6, ZNF483, ZNF502, ZNF91
